Organism: Rattus norvegicus
Source: Gene Ontology annotations
Aspect: molecular function
Evidence codes: EXP inferred from experiment; IBA biological aspect of ancestor; IDA direct assay; IEA electronic annotation; ISO sequence orthology; ISS sequence or structural similarity

Genes annotated directly (6):
- Entpd6 (ectonucleoside triphosphate diphosphohydrolase 6): enables, IDA PMID:11042118; IBA; IEA; ISO
- Entpd2 (ectonucleoside triphosphate diphosphohydrolase 2): enables, EXP PMID:10231370; EXP PMID:15362980; EXP PMID:23830739; IBA; 2 more
- Entpd1 (ectonucleoside triphosphate diphosphohydrolase 1): enables, EXP PMID:22100451; IBA; IEA; ISO
- Entpd5 (ectonucleoside triphosphate diphosphohydrolase 5): enables, ISS; IBA; IEA; ISO
- Entpd8 (ectonucleoside triphosphate diphosphohydrolase 8): enables, IBA
- Cant1 (calcium activated nucleotidase 1): enables, IBA; IEA; ISO

Genes annotated directly: enables, ISO (4):
Gbp7, Entpd3, Entpd4, Gbp1

GO term: GDP phosphatase activity
Catalysis of the reaction: GDP + H2O = GMP + phosphate.
Identifier: GO:0004382
Synonyms: guanosine diphosphatase activity; guanosine-diphosphatase activity
Parent terms: is a nucleoside diphosphate phosphatase activity
